Organism: Homo sapiens
Source: Harmonizome dataset DisGeNET Gene-Disease Associations
Set type: disease
Association: gene-disease associations curated from genetic association studies
Measurement: genetic association by data aggregation from genome-wide association and other genetic association studies

Genes (9):
- CALCA (calcitonin related polypeptide alpha)
- ESR1 (estrogen receptor 1)
- FHL5 (four and a half LIM domains 5)
- HTR2A (5-hydroxytryptamine receptor 2A)
- LRP1 (LDL receptor related protein 1)
- PRDM16 (PR/SET domain 16)
- SUGCT (succinyl-CoA:glutarate-CoA transferase)
- TGFBR2 (transforming growth factor beta receptor 2)
- TRPM8 (transient receptor potential cation channel subfamily M member 8)

Set: Acute Confusional Migraine
Link: https://www.disgenet.org/browser/0/1/0/C0521664
